Organism: Homo sapiens
Source: miEAA, NPInter mature

microRNAs (4):
- hsa-miR-3140-3p
- hsa-miR-4292
- hsa-miR-488-3p
- hsa-miR-766-3p

microRNA set: ICOSLG
